GO term: regulation of endosome size
Species: Bos taurus
Database: Gene Ontology annotations
Description: Any process that modulates the volume of an endosome, a membrane-bounded organelle that carries materials newly ingested by endocytosis.
Identifier: GO:0051036
Parent terms: is a regulation of vesicle size
Aspect: biological process
Evidence codes: IEA electronic annotation

Genes annotated directly (1):
- ALS2 (alsin Rho guanine nucleotide exchange factor ALS2): involved in, IEA
